TMEM60 (Homo sapiens): relations recorded in MSigDB transcription factor motif sets

TMEM60 has its expression controlled by MEF2A; MYB; SREBF1; STAT5A; STAT5B.